Organism: Bos taurus
Source: Gene Ontology annotations
Aspect: molecular function
Evidence codes: IBA biological aspect of ancestor; ISS sequence or structural similarity

Genes annotated directly (1):
- MR1 (major histocompatibility complex, class I-related): enables, ISS

Genes annotated directly: enables, IBA (5):
P13752, BoLA, P13753, LOC512672, E1BI37

GO term: beta-2-microglobulin binding
Binding to beta-2-microglobulin.
Identifier: GO:0030881
Parent terms: is a protein binding
